GO term: nuclear stress granule
Species: Macaca mulatta
Database: Gene Ontology annotations
Description: A dense aggregation in the nucleus composed of proteins and RNAs that appear when the cell is under stress.
Identifier: GO:0097165
Parent terms: is a nuclear ribonucleoprotein granule
Aspect: cellular component
Evidence codes: IEA electronic annotation

Genes annotated directly (1):
- RBFOX1 (RNA binding fox-1 homolog 1): is active in, IEA

Genes annotated directly: located in, IEA (6):
- PKP1 (plakophilin 1)
- HSF1 (heat shock transcription factor 1)
- EIF4A1 (eukaryotic translation initiation factor 4A1)
- SYMPK (symplekin scaffold protein)
- TIA1 (TIA1 cytotoxic granule associated RNA binding protein)
- DHX9 (DExH-box helicase 9)
